Relations of Homo sapiens ABHD11 in MSigDB transcription factor motif sets, through Pathway Commons

ABHD11 has its expression controlled by ATF4; CEBPD; HLF; PITX2; SP1.